Organism: Homo sapiens
Source: Harmonizome dataset GO Biological Process Annotations 2015
Set type: biological process

Genes (96):
ABCA1, ABL2, ABRA, ADGRG1, ADRA1A, ALS2, APOA1, APOC3, APOE, ARAP3, ARF6, ARHGAP24, ARHGAP35, ARHGEF2, ARRB1, BCL6, CAMK2D, COL3A1, CSF1, CUL3, DAB2IP, DENND1A, DENND4B, DGKI, DGKZ,
DLC1, EPO, EPS8L1, EPS8L2, F2R, F2RL1, FBP1, FGF10, FLCN, FLOT1, FOXM1, GPR55, HRAS, ICMT, IGF1, ITGA3, ITGB1, ITPKB, KANK1, KCTD13, KIF14, KITLG, KRAS, LPAR1, LPAR2,
MADD, MAP2K1, MAPKAP1, MFN2, MMD2, MYOC, NF1, NOTCH2, NRAS, NRG1, NTRK1, NUP62, OGT, PDCD10, PLCE1, PPP2CB, RABGEF1, RAC1, RAF1, RALGPS1, RAPGEF1, RASA1, RASA2, RASA3, RASA4,
RASAL1, RASAL2, RASAL3, RASGEF1A, RASGRF1, RASGRP4, SCAI, SGSM3, SH2B2, SHOC2, SPRY1, SPRY2, SQSTM1, SSX2IP, STAMBP, STMN3, SYNGAP1, TIMP2, TNFAIP1, TNK1, TRIM67

Set: regulation of ras protein signal transduction
Any process that modulates the frequency, rate or extent of Ras protein signal transduction. (Gene Ontology, GO_0046578)
Link: http://amigo.geneontology.org/amigo/term/GO:0046578
